Set: Pons (part 1 of 2)
Species: Homo sapiens
Database: Enrichr library Jensen TISSUES
Set type: genes or proteins expressed in a tissue or cell type
Resource: http://tissues.jensenlab.org/

Genes (4336):
TRIAP1, PSMB5, KBTBD2, ACAT2, SRPK2, COL24A1, VKORC1, SLC25A6, TUBA1A, WNT10B, GAS2L1, RPGR, RPL36AL, HNRNPM, ERAL1, NDUFB7, MAP7D1, KALRN, AFTPH, HTRA1, MTREX, ZMIZ1, RAB10, WIPI2, URM1,
HSPA1B, ARL6IP1, RIPOR3, BLVRB, ROCK1, SCAMP3, SNU13, MGST3, CUL5, BLOC1S6, PNPT1, SPAG7, SNHG32, CYP2A7, FMOD, ENPP2, SLC7A8, FURIN, HNRNPA3, PP2D1, HSD17B4, ENTREP3, RTN4, UFD1, ZNF831,
SH3BGRL3, OAZ2, ZNF546, SCD, CHN2, NUDT1, ANGEL1, NDUFB2, COPS5, ZNF605, PRDM11, DTX4, CNIH1, ZFYVE16, MRPL47, MRPL3, GABBR1, STRA13, NAE1, RAC1, CDK14, DCLK3, MPHOSPH10, MAPK12, PRR14,
CAMK2A, IQGAP3, CCDC83, TSC1, TCEAL7, KCTD12, KATNIP, IGFBP5, DELE1, DIRC1, CSNK1A1, NDUFA11, TMEM203, NLRX1, DAD1, CLCN1, TALDO1, CCT3, SLC12A5, NKTR, RICTOR, SPARC, MICAL2, NSRP1, RPL21,
CASP9, MRPS34, SPPL2A, CHMP2B, ERP44, FOLR2, PFDN5, KBTBD11, TAGLN, IKZF1, MTHFS, CDH2, CD2BP2, CFDP1, MSANTD3-TMEFF1, RNF167, MAEA, SH2B1, PSMD14, CALM3, FBH1, ESD, FXR2, MTARC2, COX7A1,
MUC3A, CXCL1, METAP1, VAMP3, SQSTM1, DARS1, SNRPC, CRAT, VPS51, NIT1, ZNF521, PTRH2, ARB2A, FMR1, NSG2, C2orf69, WASF2, ITM2A, TIMM13, UPK3B, HNRNPAB, DDX19B, INPP1, PTGR1, MRFAP1L1,
KIAA0930, KIAA0232, VPS26A, ADAMTS18, CAMKV, AKIRIN1, PSMD6, KRT8P11, ARRDC1-AS1, TRIM7, PFKP, ARL13A, CHL1, COLGALT1, EEF1D, FAAP20, GALNT2, FNBP1L, HEATR5A, RHOT1, MXRA7, CALCOCO2, EEF1A2, EI24, H3BLX2,
EIF2B2, CNPY4, LRP1, CDC42BPA, KLHL2, CYSLTR2, NDUFV2, MT-ND6, AS3MT, TCP1, MACF1, TIPE3, SPATS2L, JAK1, SHARPIN, TPMT, ARHGAP17, ATP2B2, SRP9, P4HA1, WWC1, EGFLAM, PAGE3, LAMP1, FAM131B,
TRIR, DRC1, SH3KBP1, CHMP7, ASNS, CHMP5, ZRANB1, EFCAB13, LZIC, EIF1B, SLC22A9, ID1, COPG1, SEC11A, SNPH, ZNF28, TMEM70, CLK1, RHNO1, SPATA2L, GIT1, GRINA, ORAI3, FNBP1, SOX13,
ASAH1, ARHGAP42, BAP1, ARFGAP1, DDX56, LMTK1, IRAK1, DMTN, TMEM43, SERPINB12, RHBDD2, EMC3, FUT8, TXNDC17, PRADC1, REM1, CHMP3, TXNRD2, LTBR, CYB561D1, TTN, RPS14, PPP6R3, GPN1, UFSP2,
NUCKS1, SUMO4, ZNF624, RPL5, CCNC, SEC16B, TARS2, SPINK4, DNAH6, H2BW2, S100A10, TNPO3, RCN1, MBNL2, MT3, SRRM2, GPS1, TERF2IP, PSMC2, ECPAS, OLA1, PSME2, AWAT1, ABITRAM, EDIL3,
CLK3, DYNLRB1, ZNF419, RBM25, CHST15, PSD4, HCFC1R1, SLTM, SLC44A3, AGPAT1, CHPT1, VPS36, PSMB7, RNF130, NDUFS8, SUPT16H, TAB2, GALNTL5, ARHGEF18, RGS2, OCIAD1, COX6B1, KMT2E, WSB1, NDUFA2,
TXNL1, YEATS4, METTL5, ARFGEF3, PHF1, MYH14, VGF, PFN1, PSMC6, CACYBP, MID1IP1, SEL1L, SERGEF, TLE4, TMEM14A, PGLS, ALS2CL, TACC1, UBA52, PRKACA, APEH, HPRT1, ARHGAP4, TCF4, LHX8,
KLC1, ELMO1, CAMKK2, TMEM130, ST8SIA6, AMD1, RCSD1, KANSL1L, TMTC3, SH3GL2, CHMP1A, UNC45A, DDX59, SRP68, ST14, MRPL33, FDPS, MND1, SLC2A1, TRPT1, ARK2N, SUSD6, DENR, CCNG1, RUFY3,
GRAMD2B, CAMTA1, PRDM4, TMED1, CEND1, UBAC1, MAPK8IP2, GTF2F2, DDX54, RAB23, CCND3, SORBS1, MOG, CRMP1, EMC2, WNK1, SMN1, CLEC4F, MAPT, EPRS1, DDX24, PCM1, ELOVL5, IRS2, NTRK2,
TRIM63, CPAP, CYP46A1, FSCB, ERP29, KLF16, SLC10A1, CKS2, ARHGAP45, PIGR, CMPK1, MACROH2A2, CHN1, MAPK1IP1L, NCDN, SRSF11, HOMER1, COPB2, DCTN1, KCNAB2, NDUFA10, NDRG1, HLTF, EGR4, CTNNA1,
HADHB, ATXN2L, POLR2A, TUBG2, PRDX3, MAST3, MITF, TRPV6, TP53I11, LMTK3, TKT, CAPNS1, NPM1, FAM107A, DMRT2, DCN, IL17RE, ATP6V0C, IL6ST, AQP6, STK26, ARPP19, RBM34, FBXO16, HPN,
BAIAP2, THAP11, SSU72, CCL2, MIMS2, MYL12B, ATP2B4, DUSP3, SLC8B1, EIF2AK4, PARP8, HELQ, THRA, RGS5, RALB, ARHGAP33, C9orf85, G3BP2, TARS3, PEPD, ABLIM1, CAPN1, CIZ1, SNAPIN, AP3D1,
ZCRB1, MPP1, FASN, SNRPB, MMADHC, ARSG, CCDC120, ESYT2, CCDC154, PHKA2, DERL2, COL11A2, VPS37C, BRD4, RGS4, BCAN, QRICH1, PLPP3, BRI3, SLC39A6, RBBP8NL, NDUFAB1, RTN3, EIF4A2, FXYD1,
TMEM165, SDHB, TTBK1, UBAP1, ICE1, MNMIP1, METTL3, MYL12A, FHIT, SPACA9, CSE1L, SETD3, RXRA, GRM3, SEC13, CHD8, SNF8, STAU1, ALKBH5, NPTX1, RPL23, PDE8B, LRSAM1, ZBTB20, GINS2,
ITGB1BP1, BTAF1, TOB1, PRPSAP1, PHYHIP, SCNM1, BLCAP, APOO, RDX, ATP5PB, SV2B, TRIM51, HIVEP2, COPS6, TBC1D8, LRP11, AGXT2, MAP4K4, ZBP1, AKR1B1, SEMA4A, VIM, FOXO1, EIF3I, APC2,
ATG3, NCALD, SLC11A2, FUS, TXNIP, TSPYL5, NUF2, ARHGAP35, GOLGA7, DCP2, MIB1, PPCS, PPP1R16B, XRCC5, TF, MYH7B, EHD4, PDE12, ZFAND3, ZFC3H1, CBX7, ST6GALNAC2, ABHD14B, RPL41, SSB,
ATP1B3, PRNP, DHX15, MEA1, GABARAPL2, MXI1, RPS20, CSTPP1, CYTH2, HRNR, EIF3L, LPAR1, TXN, NDST1, HAPLN2, RASAL3, PTGES3, ANKRD31, SAMD9, BZW1, KLF2, SETDB1, ABRACL, MYG1, MRPS27,
NRBP2, PLCXD1, GARS1, GNAS, HMGCS1, GOT2, UTP6, CSTF3, CEACAM5, MAPK8IP1, AKIRIN2, SRGN, CPT1B, VCY1B, GLP1R, BCAS2, UBE2E1, HSPA12A, G0S2, SLC26A9, GSN, SSR4, MFSD2A, PITPNM1, DEUP1,
MXRA8, MYDGF, MRPL18, ADH5, TNK2, RSRC2, PCMT1, COMMD3, R3HDM2, SPG11, COX7A2L, RPL18A, SATL1, EOMES, DXO, RPRD2, CDK2AP2, CHCHD3, KCTD1, IFNK, TMIE, METTL9, SRSF6, POLR1D, PRCP,
CAMSAP2, GABPB2, CXCL14, BICRA, GAB3, ZNF7, FAHD2B, RIOX2, PKM, DHX9, BCLAF1, CDC40, FGF21, RNF11, ARHGEF6, RING1, FUBP1, TCEAL4, OR10G7, COX4I1, CLIP2, EGR1, ZCCHC9, MEST, LMO4,
TBC1D2, CSGALNACT2, ACTR3, NCAN, ACTR10, PDXDC1, DYNLL1, TUBB, ZNF462, LSP1, ZFAND2B, FAM53C, RGS6, LHFPL2, LAS1L, ZNF609, MPPED1, ARV1, NIFK, MMS19, ECE1, CCK, AP2M1, AKT3, CTBP2,
FXYD6, PSAP, CCDC110, CEACAM19, PREPL, KCNC1, SUDS3, BTBD16, QNG1, GAREM2, GLOD4, PLD3, ALG5, C19orf53, CTSH, SPARCL1, CBX5, KCNS1, SNX22, RPL26L1, SAA1, PIP4K2A, RPLP2, TCF7L1, INTS3,
DAW1, DCLK1, PTDSS1, ARHGEF10L, CCDC90B, SIK3, RTL6, ID2, CFAP45, NSMF, HAX1, SLF1, EIF3A, SSR2, PKP4, CFAP58, MBD1, ZNF594, MPV17L2, DMGDH, CRYBG3, RBMXL3, SOBP, TAF9, CNOT7,
BRD3, APOD, MRFAP1, USP14, STX10, ZNF30, RPLP0, TNFRSF10B, PSMC4, DDX42, A2M, VPS26B, LUZP1, SPANXD, SRM, NME7, ZNF189, SYBU, TLK2, SF3A1, CD99L2, COLGALT2, SMDT1, OSBP, NUTF2,
RPL4, CNP, TMEM44, RSAD1, EIF4G2, FAH, TBC1D8B, CERKL, TK1, CFB, ITPK1, ARMC6, NDRG4, ATF7IP2, SERHL2, ACSL3, PRUNE2, PIP, NIN, KIF3C, BMP7, MRPS11, RELN, CTNNBL1, MTCH2,
MYL6B, ZFP69, PCDH9, NBEA, ENOPH1, COG6, GTF2A2, PARK7, FLII, RGS14, KCNT2, TWF2, PLIN3, ROGDI, KCTD7, ACACA, CEP128, NDUFS2, CSTF2, ASXL2, MOB3B, NR2F1, NPB, MAN2B2, PNKP,
MADD, PHPT1, FBXO8, C1S, THOC2, COL4A2, COX14, SLC37A3, PRICKLE2, RAB6C, SNRPD2, RUSC2, PFKM, LRRIQ1, TMEM183A, RPL37A, LMAN1L, MYO18B, FBXO9, THAP4, PNRC1, MSH5, RPL27A, PARP10, TARBP1,
AGR3, ACYP2, AVPI1, CNPY2, GABARAP, PLOD3, DUS2, ALDH2, GAD1, MACROD1, CAGE1, GDPD1, TUFM, PARL, NAT16, GLRX2, ACLY, FBXO41, AASDHPPT, MYO9B, CARMIL3, RBM5, NCSTN, TNFRSF21, LONP2,
GTF2I, PIP5K1C, FKBP1C, INO80D, CLASRP, BANF1, MOGAT3, CNDP1, CLDN15, ZNF32, ERAP1, NMB, CLIP3, PDHB, MTOR, EAF1, PAIP2B, SLC25A20, DDHD1, SLF2, DCAF7, GCOM1, ATOX1, IFT57, ARID5B,
SFT2D1, LRCH4, FXYD7, PPIL4, SETD5, PDGFC, ARL8B, ZGRF1, ERV3-1, RSPO2, RABGAP1L, CSK, ARHGAP22, SREBF2, FOXG1, KCNH3, GSTM3, TMEM53, RNF44, B3GLCT, TMEM128, IPO9, C1orf115, FSTL5, SCYL2,
TSEN15, YEATS2, OAS3, AZGP1, MAP2K2, MTARC1, ZNF511, EDF1, FBXO7, MRPL11, LDOC1, YIPF2, HSF4, FKBP4, RASA4B, PRSS54, ALKBH1, AMPD2, TM2D3, VBP1, PA2G4, CUTA, NDUFA8, PPP4R1, TOMM70,
SH3BP5, NDFIP1, APLP2, AK5, BTG1, NUDT3, SELENOT, METTL15, RAD52, SLC39A4, CIAPIN1, NONO, CCNH, STOM, TRUB1, ZDHHC7, WAC, KRT8, ZNF485, ZBTB9, CDRT15, ETV7, LAPTM4A, PPP2R5A, INPP5A,
FAM3D, BTBD8, NARF, PTPN6, PAQR4, WDR13, DENND5A, SLC30A8, DHRS1, POU6F2, RAB27A, CHD3, ATP6V0B, TMEM47, MYO5B, CRACDL, DGKD, PLLP, TSHZ2, PUS7, SLIRP, PTPRN, NOB1, SCPEP1, ENO1,
AMN, PADI1, COX5A, FOXJ1, PAK1IP1, SCD5, SLC12A7, IL3RA, ANKRD30B, TM4SF1, PPIB, NAP1L2, LAMA1, ABCB9, RNF5, SNW1, WDR73, KLHL23, HSPE1, YY1AP1, SRSF1, GOT1, SKIC8, BNC2, GUCY1B1,
RPH3A, NUPR1, AEBP2, SHLD2, PRDM15, RPL35A, SERPINE2, BPHL, CAPRIN1, APEX1, VWA1, CRYM, SYCN, CLUH, SH2B3, PLAUR, KPNB1, TRAPPC3, CNIH4, ITGAE, POLD1, TIMM17A, GBP4, C8orf33, PLPBP,
LSM3, LHFPL6, ZNF813, RBFOX1, TLK1, WASF3, RAB3A, ANAPC15, PACSIN2, SDHAF4, COL16A1, PYGO1, GFAP, ANKRD16, SINHCAF, NOVA1, CIMIP2A, NPR1, CAP2, FAM156A, BBS2, CXCL8, USP33, TSPYL1, CCT8,
HNF1B, MPPE1, ZUP1, MNT, GINM1, PKIA, SLC1A2, KIFAP3, NAP1L1, UBE3D, RSPH6A, NAMPTP1, KLHDC3, ZMYM3, HSPA5, SLC39A1, CTSF, PPIL3, GPR88, DNAH3, ANP32B, ERG28, GABRA1, NOM1, PTPRA,
ASMTL, NDUFA1, PRR12, CKAP4, DUSP8, HDAC3, ATP6V1F, IER2, RPUSD3, CD164, CIAO2A, SCAF1, TMEM14B, PKIG, HNRNPDL, PLPPR4, SARS1, LDB2, AFF4, NFE2L1, CGAS, CIDEB, FBXW8, MANF, PRKAG1,
WDR47, DOK1, SETD1B, ARF3, SLC25A44, RPS15A, PLCD3, CLCN3, UBE4B, MZB1, ARFGAP3, DDX47, COX5B, XAGE2, FNBP4, NUP93, PTPRU, ZNF326, UBE2N, SHTN1, KDM1B, NDUFAF5, RPE, ENTPD4, TSC22D1,
TMEM151B, RAMP1, ADIPOR2, NIPAL3, PEA15, HDGFL1, ZBTB44, TLCD3B, CD83, EAPP, TMEM63A, HNRNPD, PAPSS1, SOCS3, ECSIT, TFEB, DCBLD1, PEX12, SPG7, CPSF7, BCL2L2, PIWIL4, BTN3A1, NXF1, PDCD4,
DVL1, TATDN1, TYRO3, VPS52, LIN54, STMN4, MRPL23, LARP4, EVA1A, SHISA4, CELF2, RPL10, SPCS2, CROT, WDR45B, PTRHD1, PRPF8, GRN, S100A5, PFKFB4, NNAT, PCBP4, RPS11, TJP1, DOCK3,
CCDC117, PDCL3, CA11, AEBP1, MPC2, EPB41L5, TRIM2, BABAM1, MYO1D, MCCC1, FBXL14, TMEM9B, ADGRB2, DHX36, PPP3CB, NGLY1, MTHFD1, EHD3, IMMT, TPP1, RAB13, LAMC2, DCTN5, SAMD14, UBE2Q2,
FSTL1, KLHL38, ZNF212, GAD2, WNK4, USP24, COPS8, GATAD2B, TET2, ABHD18, EIF5A, DECR2, PJA2, AP2A1, EXOSC7, MRPS18B, PACS1, PHF24, BRMS1L, TRAK2, ANKRD35, ARL6IP4, FBL, GKAP1, MIIP,
DDX17, MCFD2, GABARAPL3, GAK, MRPS15, IMP4, FEZ2, OTUB1, SEPTIN7, PHB1, QSOX1, OLFM1, OGT, NPLOC4, PGRMC2, S100A13, DBP, TGM7, NXN, IQSEC2, CTDNEP1, BRD9, USPL1, FBXL7, ATG4D,
GLI3, UBTF, PENK, CFAP300, GLDN, RPL34, TLE1, TNKS, DRG2, NRDC, ADIPOR1, AGO2, ACAT1, OCA2, ERF, HDAC1, SIX3, CDH10, MAPKAPK3, CHID1, NSMCE3, RPS4X, FGF13, UBE2E2, TRIM37,
CAMK2N2, SUGCT, SCLT1, KIF21A, TMEM196, MBTPS1, COMMD4, NUBPL, MGLL, EIF3F, CACNA2D2, PURA, FAM32A, TDRD9, ATP6V1B2, TSC2, TARS1, MAP1LC3B2, ZCCHC24, TECR, HNRNPR, TLN1, GSK3A, HPCAL1, MYD88,
AP3S1, TXNRD1, RPN1, LRP10, HLA-DPB1, TPT1, LSM1, SCN3B, PSMB2, MYBL2, SNCA, KDM3A, SMOX, RPS4Y1, HMOX2, H1-8, PMP22, PRDX1, TIRAP, UNC119, SFXN3, DHX40, CGGBP1, NDUFA5, SAFB2,
TNS3, CLEC2B, CARHSP1, RTKN, LAMP5, HNRNPU, CTDSP1, CDC16, CSTB, TFDP2, H2AX, PSMF1, GPX1, TEDC1, MEF2D, LIN7B, GFOD1, C1orf52, SLC30A9, HMGN1, ARMC5, MEPCE, GPI, CD109, NCAM1,
RPL15, ABI3BP, TLE2, AZIN1, GALNTL6, MLEC, RPS28, METTL14, SUB1, GIPC1, CORO2B, ZNF786, PSMA3, KIF1C, DDB1, MON1A, KLHDC2, LMO3, SF3B1, LRPAP1, ISL2, PPP3CA, PLEKHB1, MIS18BP1, ATP6V0E2,
RABL6, ARGLU1, AGAP3, ZNF595, EFHD1, RNPS1, XPO5, MOSPD3, HK1, GPR153, PHACTR1, BLTP3B, SART3, H3-5, GDE1, RBMS1, LSM6, ADD1, F3, RAB6B, SHISA3, HECTD1, NEBL, TMED9, RALGDS,
FYN, PSMD8, ATP5MC2, RIMBP2, H4C3, LCLAT1, AKAP12, ANAPC1, NOP2, KIAA1586, MAP1S, PABPC4, RPL10A, SUMO1, AK2, CNOT9, MAPKBP1, SERPING1, SCG2, RAB8A, STARD3NL, ZSCAN29, CREB3L3, SMG5, P4HB,
EWSR1, NGFR, FCGRT, DAG1, UGGT2, BBC3, SERF1B, ARHGAP10, INA, MYH9, SYPL1, PGAM1, LZTR1, CELF1, NUCLEOLIN, SC5D, RPS19BP1, GDF11, PRKAR1B, UBE2E3, WASF1, TSPAN3, TIMMDC1, LARP1B, CENPK,
ENTR1, MRPL50, H1-0, CSDE1, SLC24A4, SLC35E2A, NLGN1, RARS2, PPIH, PTPN7, SLC15A4, ARF5, AK7, CYP4F2, COPRS, METTL26, FLNB, COASY, IARS2, DCTN6, CRIP1, RABGAP1, NECAP1, TEX35, PPP2R5B,
GSTK1, ACTR1A, SRFBP1, CARM1, PADI2, CNOT2, SDHAF1, VAT1L, RPS6KA1, TPD52, CCND2, CLTC, NNMT, UTP14A, TIMM23B, SNRPA1, FAM133A, BIRC2, SEC63, PSMB6, MRTFB, LITAF, IGBP1, SPDYA, PCDH11X,
FAM229B, ARF1, TBC1D14, LRRC58, CLK2, PRCC, NDUFS4, EPB41L3, NUDT12, SURF1, USP4, CHCHD7, APOL1, NDN, GRK6, IFT81, PIP4K2C, PSMB1, OS9, MKNK2, CYGB, DDX1, LIPA, CSNK1G2, TUBB6,
CALY, FAM174A, RPS9, MICU1, USP11, PSMC3, GMPS, FAM3C, CA2, S100B, ABCC5, YWHAQ, RHEB, GUCY1A1, MAGED1, CYB5R5, MYCBPAP, RTRAF, CAB39, TRA2B, NUP50, U2AF2, RAP1A, RAB3GAP2, PRAM1,
ZNF503, REG3G, LYL1, EIF4B, SERP1, TCEAL3, ZNF75A, CYCS, RAP1GDS1, UFC1, SLAMF7, DST, FBXL3, GRIPAP1, RPS8, PRODH, ATP5PF, CHRNB2, CCDC28A, GDI1, HLF, WDR82, XPNPEP3, NCOA7, LRRC8A,
SF3B2, PFKL, NPDC1, LGALS3BP, RNF31, NECAB1, CCNDBP1, UBL3, CHAC2, MRPL57, RBM8A, TTC19, MAP10, EPAS1, SPAG9, DOCK4, NUMBL, CASC3, DAZAP2, RGS3, ARHGEF2, RHOA, LENG8, TRIM9, FAM168A,
GNG3, NAA50, WDR55, PLA2G2C, ATP2B1, IFFO1, HDHD5, CRISPLD2, ACADVL, EIF4G1, PCNA, PRKG1, ARPC3, SV2C, EIF2AK1, ADD3, SECISBP2L, LANCL1, USO1, KCNB1, FA2H, CWC22, PIN4, FAM153B, MRPL35,
RPS13, CALM2, MAP2K3, APRT, BCL2, TBC1D9B, DUSP22, RPS21, AGPAT3, RSPH1, TAGLN3, MRPS23, LRP8, SBF2, HOXC4, PICALM, POLR2F, LUC7L2, NKIRAS2, FBXL5, RBL2, SPMIP5, CCDC148, HNRNPH3, F8A1,
SYN1, TCEAL1, PTS, RAP1GAP, ZBED1, LGALS1, ZNF721, LRRK2, KCNA6, MTUS1, THOC7, COPZ1, ATP6V0E1, TMEM163, TFAP4, CEP57L1, KAT6A, CDK17, RCAN2, FIG4, PGRMC1, NOTCH4, TOLLIP, GET4, MVP,
TINF2, DNAJC2, ATAT1, NFE2L2, INTS10, NDEL1, RIN1, NCOA1, CHRDL1, LENG1, GLG1, APP, MROH2B, ARFGEF2, CASD1, EMC7, EPHB4, AKR1E2, CASZ1, C11orf58, MTRFR, ZDHHC5, PPP2CB, TPD52L1, TECPR1,
ADRA2C, AMPH, RPL24, GRM4, MAB21L4, POGZ, IPO13, CKB, UBQLN1, SCRN1, POFUT3, YY1, PTP4A1, FBXL12, CARS1, DGCR2, KIF23, EFCAB14, IPO7, NBL1, ATP1A3, ISCU, CCDC9, TNFRSF12A, RBIS,
SPTAN1, CALB1, BCAT2, TERT, THY1, NRCAM, SLC6A17, SCFD1, C14orf132, AIG1, UBE2Z, DPP8, HLA-DMB, SLC2A3, LRPPRC, ADGRL1, NDUFB11, LRRC59, GPBP1, PPP2R5D, CAMLG, UHMK1, TFF1, TAFA4, WASHC2A,
GPBP1L1, TRIP12, ATP5MG, RETREG1, SEC14L1, CHD1L, DAP3, NUP210L, NAMPT, SNRNP200, DHRS3, MED15, ARHGEF1, CXCL3, ZNF646, SHISA5, MYRF, RCAN1, MARCKS, CD6, OPCML, NACC1, FBXW9, SRP14, TTYH1,
GEMIN5, POTEF, CHCT1, PMPCB, ALKBH4, ZIM3, CD9, ATP13A4, CNBP, P2RY6, ATRN, ABHD11, ESCO2, RPS24, CCT2, TAPBP, RSL1D1, NDUFC2, ALDH6A1, MCC, DGKZ, MRPL48, CHMP4B, UGP2, TRIM38,
SEPTIN11, TMEM184C, KPNA6, SDR39U1, MAT2B, CPTP, PATJ, GPR37, SUPV3L1, NUTM2F, PPP1R7, BAALC, AKAP11, COTL1, SZRD1, ABCA8, LSM12, ATP8A1, ETFRF1, CTBP1, QARS, FUBP3, CNTNAP1, CHMP4A, ZC3H7B,
HMX1, H3-3A, PDCD6IP, NAT10, HERC2, MRPL40, PIK3C2A, MAGED2, SERPINB6, TCEAL2, CETN3, TIMP3, RBBP7, NOL9, CCDC18, ELOC, UBAP2L, C1orf87, DDX49, KCNH6, RGS18, LAMTOR1, ACTA2, HOPX, CFAP410,
ANKRD24, ATP5MF, TAF11, NAA20, PDCL2, ALDH18A1, TCF25, GSTP1, DUOX2, ZNF670, SFXN5, WDR17, PLEK2, GAS2, DPY19L4, RERG, ZNG1F, ZFAND4, GPX4, ZNF678, R3HDM1, AP2B1, PRMT1, LMOD3, ZBTB4,
AGAP1, ZNF791, SIPA1L2, SYCP3, RPL22, USP22, TUBA4A, SDCBP, ZNF554, PER2, NOL7, FKBP8, YWHAZ, COMP, PSIP1, SNAP25, ERI1, GSTT1, VMP1, CTDSP2, FAM50A, AK1, RETREG3, PIGT, CCDC85A,
ZNHIT3, PSTK, AMZ2, SLC10A7, NMNAT2, ELMOD2, CZIB, TM9SF4, TMEM54, CDK11A, ZMAT2, MAX, CEP104, NME4, HAGH, UROS, PFDN2, RPL8, TLN2, PSMD2, NDUFV1, NOLC1, GPR135, LCN8, VCP,
LSG1, NECAB3, RFTN2, HYOU1, LEMD2, ID4, GLRX5, PJVK, HAGHL, NT5C3B, PDLIM4, CLNS1A, ZNF687, CBX6, GANC, TRIP6, SH3GL3, CYP4F12, THBS2, MRPS35, FOXA3, PRKAR1A, ADGRG1, DCAF6, SCAND3,
CALR, RBFOX2, RNPEPL1, CYBC1, TCEA1, FADS2, COX7C, PDIA5, TOMM40, ELAVL4, PPP4R3B, PSMD1, PLCB1, SNCB, LRRC7, RAPGEF2, CLSPN, GLRX, KDM4B, VPS39, MAP2K5, DGKE, ARTN, CD63, DRC2,
MRPS18A, PNISR, REEP1, CNN3, SPATA9, MRPL41, TAF7, SLC66A2, APOE, CCDC186, RPS3A, GFER, NAPRT, PLS3, MRPS33, MAP1B, OXA1L, CS, CDK5, BEX1, IFNGR2, STIP1, EXOC3L2, ZNF574, SLC4A1AP,
ZNRF2, SYNGR3, FLNA, SNX10, HNRNPUL2, MIF, SYNE1, WARS1, RHOQ, UNC13C, ZC3H11A, SORL1, TOMM20, FGFR3, OR5T3, ATG2A, GSTZ1, TFPT, KIFBP, EIF4E2, KYAT3, ZC3H15, WLS, ILK, SMARCE1,
ARFRP1, TSLIG3A, KCMF1, PIM2, RAB5C, RAB2B, ANKRD2, DNAAF5, TTC23, ATP5F1E, NEDD1, LIF, FAM81B, AP1B1, ZDHHC11, SERINC1, ZNF680, KCNK1, SUMO3, CCDC157, MAPRE2, NIPAL1, SYT1, PAK4, ADAMTSL4,
PALM, ETFB, CREB3L1, IL1RAP, C5orf24, SRI, EXOC4, SPMIP4, SLC43A3, NFAM1, SEPTIN9, NIBAN2, CTSD, MOBP, NHP2, RSRP1, DCTN2, KEAP1, CATSPERZ, PTOV1, DPYSL2, CHST9, VPS72, CCNP, PLAAT4,
LRRIQ3, PCDH10, CNTRL, CBX3, CALCOCO1, COX6A1, TAF6, FHL1, KIFC3, HIPK1, TXNDC11, ASH2L, PIANP, GNPTG, CTNNA3, TCTN3, PIK3R1, BIN1, LSAMP, MYO7B, SRSF4, PCSK2, RCN2, ZRSR2P1, MIR9-1HG,
RASSF2, SCRG1, SEPTIN2, WDR45, MBP, G3BP1, GLUD2, PEBP1, POLR2B, FDFT1, LIMCH1, EPS15, MMP25, RPL28, CD59, CDAN1, ARK2C, RAB11FIP5, CERS6, ATP8A2, REEP2, VTI1B, PDIA3, RGS22, TMEM230,
ICAM1, NOL6, GABBR2, NPTXR, SLC39A11, ARHGAP1, SDC4, SARNP, RIBC1, TPI1, FAM20B, SFPQ, MAP2K4, RAB1B, LIMS4, WDR83, TMA7, HSPBP1, PUF60, KRTAP4-2, SF3B3, IRGQ, KLK1, MCL1, BRPF1,
FEM1C, TSPYL4, SLC35A2, UBE2D2, ATP5F1A, ARL3, RIGI, ANXA5, PSMB4, TNS2, SCG5, KIF5C, DDB2, NDUFB8, DNAJA3, EIF3G, HNRNPA0, DMRTB1, FBXW7, NKAP, AKAP8L, CNST, A6NFM0, ZBTB16, AKAP8
